Disease: spermatogenic failure 24
Species: Rattus norvegicus
Database: Rat Genome Database disease ontology annotations
Description: A spermatogenic failure characterized by multiple morphologic abnormalities of the flagella, malformed sperm heads, and very low sperm counts that has material basis in homozygous or compound heterozygous mutation in the CFAP69 gene on chromosome 7q21.13.
Identifier: DOID:0111929
Synonyms: CFAP69-RELATED CONDITION; SPGF24
Parent terms: is a autosomal recessive disease; is a spermatogenic failure
Evidence codes: ISO sequence orthology; ISS sequence or structural similarity

Genes annotated directly (1):
- Cfap69 (cilia and flagella associated protein 69): ISO from OMIM; ISO from ClinVar PMID:25741868; ISS from MouseDO
